Organism: Homo sapiens
Source: Harmonizome dataset GO Biological Process Annotations 2015
Set type: biological process

Genes (37):
PPIAL4A, RANBP2, PPID, PPIAL4D, NKTR, PPIA, PPIL1, FKBP1B, FKBP4, PPIE, FKBPL, PIN1, FKBP11, FKBP10, FKBP7, PPIC, PPWD1, PPIL3, FKBP9, PPIF, FKBP5, FKBP14, CWC27, PTPA, PPIB,
TTC9B, PPIL4, PIN4, PPIH, FKBP2, FKBP8, PPIG, PPIL6, FKBP3, FKBP6, FKBP1A, PPIL2

Gene list: protein peptidyl-prolyl isomerization
The modification of a protein by cis-trans isomerization of a proline residue. (Gene Ontology, GO_0000413)
Link: http://amigo.geneontology.org/amigo/term/GO:0000413
